L-asparagine biosynthetic process
Xenopus tropicalis, Gene Ontology annotations

The chemical reactions and pathways resulting in the formation of asparagine, (2S)-2-amino-3-carbamoylpropanoic acid.

Identifier: GO:0070981
Synonyms: L-asparagine anabolism; L-asparagine biosynthesis; L-asparagine formation; L-asparagine synthesis
Parent terms: is a aspartate family amino acid biosynthetic process
Aspect: biological process
Evidence codes: IBA biological aspect of ancestor; IEA electronic annotation

Genes annotated directly (1):
- asns (asparagine synthetase (glutamine-hydrolyzing)): acts upstream of or within, IEA | involved in, IBA
